activation of NF-kappaB-inducing kinase activity
Homo sapiens, Harmonizome dataset GO Biological Process Annotations 2023

The stimulation of the activity of NF-kappaB-inducing kinase through phosphorylation at specific residues. (Gene Ontology, GO_0007250)

Link: http://amigo.geneontology.org/amigo/term/GO_0007250
Set type: biological process
Association: gene-biological process associations from curated gene annotations
Measurement: association by literature curation

Genes (16):
ZFP91 MALT1 TLR3 CARD10 TNFSF15 TNFRSF10A MAP3K7 TNFRSF10B IRAK1 CARD14 CHI3L1 TRAF6 TLR6 TIRAP TRAF2 COPS8
